# cytokine-mediated signaling pathway

Organism: Homo sapiens
Source: Gene Ontology annotations
Aspect: biological process
Evidence codes: IBA biological aspect of ancestor; IDA direct assay; IEA electronic annotation; IGI genetic interaction; IMP mutant phenotype; ISS sequence or structural similarity; NAS non-traceable author statement; TAS traceable author statement

The series of molecular signals initiated by the binding of a cytokine to a receptor on the surface of a cell, and ending with the regulation of a downstream cellular process, e.g. transcription.

Genes annotated directly (66):
- CCL2 (C-C motif chemokine ligand 2): involved in, IDA PMID:12207323
- CCR1 (C-C motif chemokine receptor 1): involved in, NAS PMID:15474493
- CCR2 (C-C motif chemokine receptor 2): acts upstream of or within, IDA PMID:15995708
- CEBPA (CCAAT enhancer binding protein alpha): involved in, NAS PMID:15664994
- CLCF1 (cardiotrophin like cytokine factor 1): involved in, IDA PMID:10448081; NAS PMID:10500198; IDA (part of CRLF-CLCF1 complex) PMID:10966616; IDA (part of CNTFR-CLCF1 complex) PMID:11285233; 1 more
- CNTFR (ciliary neurotrophic factor receptor): involved in, IDA (part of CNTFR-CLCF1 complex) PMID:11285233; IDA (part of ciliary neurotrophic factor receptor complex) PMID:11294841
- CRLF1 (cytokine receptor like factor 1): involved in, IDA (part of CRLF-CLCF1 complex) PMID:10966616; IDA (part of CRLF-CLCF1 complex) PMID:11294841; IBA
- CRLF2 (cytokine receptor like factor 2): involved in, IDA PMID:11418668; IBA; IEA
- CSF1R (colony stimulating factor 1 receptor): involved in, IMP PMID:20504948; IEA
- CSF3 (colony stimulating factor 3): involved in, NAS PMID:15664994
- CX3CL1 (C-X3-C motif chemokine ligand 1): involved in, TAS PMID:11777952
- DUOX1 (dual oxidase 1): involved in, IDA PMID:16111680
- DUOX2 (dual oxidase 2): involved in, IDA PMID:16111680; ISS
- EDA (ectodysplasin A): involved in, IDA PMID:11039935; IMP PMID:27144394
- EDA2R (ectodysplasin A2 receptor): involved in, IDA PMID:11039935; IBA
- EDAR (ectodysplasin A receptor): involved in, IDA PMID:11039935; IBA; IEA
- EDN2 (endothelin 2): involved in, IDA PMID:12207323
- EREG (epiregulin): involved in, IDA PMID:9419975
- FER (FER tyrosine kinase): involved in, IMP PMID:9722593
- FLT3 (fms related receptor tyrosine kinase 3): involved in, TAS; ISS; IBA
- GH1 (growth hormone 1): involved in, IDA (has input GH1) PMID:7782332
- GREM2 (gremlin 2, DAN family BMP antagonist): involved in, ISS; IEA
- HCK (HCK proto-oncogene, Src family tyrosine kinase): involved in, TAS PMID:18538446
- IFNB1 (interferon beta 1): involved in, IDA PMID:6157094; IDA (part of innate immune response) PMID:7813427
- IFNK (interferon kappa): involved in, IDA PMID:11514542
- IL10 (interleukin 10): involved in, NAS PMID:33737461
- IL10RA (interleukin 10 receptor subunit alpha): involved in, NAS PMID:33737461; IBA
- IL10RB (interleukin 10 receptor subunit beta): involved in, NAS PMID:33737461; IBA; IEA
- IL12RB1 (interleukin 12 receptor subunit beta 1): involved in, TAS PMID:7911493; IBA; IEA
- IL16 (interleukin 16): involved in, IBA; ISS (occurs in lung) PMID:30089723
- IL1A (interleukin 1 alpha): involved in, IMP PMID:2989698; IBA
- IL1B (interleukin 1 beta): involved in, IDA PMID:10748004; IBA
- IL20 (interleukin 20): involved in, NAS PMID:20864382; NAS PMID:22802649
- IL20RA (interleukin 20 receptor subunit alpha): involved in, NAS PMID:20864382; IBA
- IL20RB (interleukin 20 receptor subunit beta): involved in, NAS PMID:20864382; NAS PMID:22802649; IBA
- IL22RA1 (interleukin 22 receptor subunit alpha 1): involved in, NAS PMID:22802649; IBA
- IL2RB (interleukin 2 receptor subunit beta): acts upstream of or within, IDA PMID:7736574 | involved in, IEA
- IL31 (interleukin 31): involved in, IDA PMID:15627637
- IL31RA (interleukin 31 receptor A): involved in, TAS PMID:11877449; IDA PMID:15627637; IBA
- IL6 (interleukin 6): involved in, IDA PMID:12643274; IDA PMID:2261637
- IL6R (interleukin 6 receptor): involved in, IDA PMID:2261637; IEA
- IL6ST (interleukin 6 cytokine family signal transducer): involved in, IDA PMID:10500198; IDA (part of plasma membrane signaling receptor complex) PMID:11285233; IDA (part of ciliary neurotrophic factor receptor complex) PMID:11294841; IDA PMID:2261637; 2 more
- IL7 (interleukin 7): involved in, IDA PMID:11418668
- IRAK3 (interleukin 1 receptor associated kinase 3): involved in, ISS; IEA
- IRF5 (interferon regulatory factor 5): involved in, IDA PMID:25326418; IBA; IEA
- IRS1 (insulin receptor substrate 1): involved in, IGI with GH1 (has input GH1) PMID:7782332
- JAK1 (Janus kinase 1): involved in, IDA PMID:11294841; IDA PMID:15627637; IDA PMID:9030543; TAS; 2 more
- JAK2 (Janus kinase 2): involved in, IDA PMID:11294841; IDA PMID:8609418; IDA PMID:9030543; TAS; 4 more
- KIT (KIT proto-oncogene, receptor tyrosine kinase): involved in, IDA PMID:21640708
- LIFR (LIF receptor subunit alpha): acts upstream of or within, IDA PMID:7957045 | involved in, IDA PMID:10500198; IDA (part of plasma membrane signaling receptor complex) PMID:11285233; IDA (part of ciliary neurotrophic factor receptor complex) PMID:11294841; IDA PMID:9030543; 1 more
- LRP8 (LDL receptor related protein 8): involved in, NAS PMID:11152697
- NUMBL (NUMB like endocytic adaptor protein): involved in, IDA PMID:18299187
- OSMR (oncostatin M receptor): involved in, IDA PMID:15627637; IBA
- PF4 (platelet factor 4): involved in, IDA PMID:12041672
- PIK3R1 (phosphoinositide-3-kinase regulatory subunit 1): involved in, IGI with GH1 (has input GH1) PMID:7782332
- PLP2 (proteolipid protein 2): involved in, NAS PMID:15474493
- PTPN11 (protein tyrosine phosphatase non-receptor type 11): involved in, IDA PMID:11294841; TAS
- RELA (RELA proto-oncogene, NF-kB subunit): involved in, IDA PMID:15876188
- SOCS1 (suppressor of cytokine signaling 1): involved in, ISS; IBA
- SOCS5 (suppressor of cytokine signaling 5): involved in, ISS; IBA; IEA
- STAT3 (signal transducer and activator of transcription 3): involved in, IDA PMID:10500198; IDA PMID:11285233; IDA PMID:11294841; NAS PMID:12743296; 4 more
- STAT6 (signal transducer and activator of transcription 6): involved in, IMP PMID:36884218; IBA
- TNFRSF1A (TNF receptor superfamily member 1A): involved in, ISS
- TNFSF11 (TNF superfamily member 11): involved in, IDA PMID:15248232
- TSLP (thymic stromal lymphopoietin): involved in, IDA PMID:10881176
- TYK2 (tyrosine kinase 2): involved in, TAS; IBA; IEA

Genes annotated directly: involved in, IBA (31):
IFNGR2, SOCS4, PRLR, IL37, IL23R, IL21R, IL36G, SOCS2, LILRA4, CISH, IL36B, IFNGR1, F3, CSF3R, LILRB4, IL38, LILRA5, IL18, LEPR, IL36A, SOCS3, IL3RA, LILRB5, LILRB3, LILRA6,
IL11RA, P3R3URF, TNFRSF19, IL22RA2, IL12RB2, IFNLR1

Genes annotated directly: involved in, IEA (20):
CD44, CSF2RB, CX3CR1, FZD4, IFNAR1, IL1R2, IL1RAPL2, IL36R, IL4R, IL5, IL7R, IL9R, INHBA, IRAK1, KRAS, MYD88, NFKBIZ, SLC1A1, TRAF3IP2, TRAF5

Genes annotated directly: involved in, TAS (7):
- AKT1 (AKT serine/threonine kinase 1)
- CBL (Cbl proto-oncogene)
- CTSG (cathepsin G)
- PRKACA (protein kinase cAMP-activated catalytic subunit alpha)
- PTPN6 (protein tyrosine phosphatase non-receptor type 6)
- PTPRJ (protein tyrosine phosphatase receptor type J)
- SOS1 (SOS Ras/Rac guanine nucleotide exchange factor 1)

Genes annotated directly: involved in, IBA; IEA (12):
CSF2RA, GHR, IL13RA1, IL13RA2, IL1RAP, IL2RG, IL5RA, IRAK4, JAK3, STAT4, STAT5A, STAT5B

Complexes and other annotated entities (26):
- Chitinase 3-like-1-tmem219-interleukin-13 receptor-ligand alpha-2 signalling complex: involved in, IEA
- Growth hormone receptor-ligand complex: involved in, IEA
- Interleukin-1 alpha decoy receptor-ligand type 2 complex: involved in, IEA
- Interleukin-1 beta ligand-decoy receptor type 2 complex: involved in, IEA
- Interleukin-10 receptor-ligand complex: involved in, NAS PMID:33737461
- Interleukin-16 receptor-ligand complex: involved in, IEA
- Interleukin-17A-F complex: involved in, IEA
- Interleukin-17B complex: involved in, IEA
- Interleukin-17C complex: involved in, IEA
- Interleukin-17C receptor-ligand complex: involved in, IEA
- Interleukin-17F complex: involved in, IEA
- Interleukin-20 receptor-ligand Type 1 complex: involved in, NAS PMID:20864382
- Interleukin-20 receptor-ligand type 2 complex: involved in, NAS PMID:22802649
- Interleukin-24 receptor-ligand complex, type 1: involved in, IEA
- Interleukin-24 receptor-ligand complex, type 2: involved in, IEA
- Interleukin-25 complex: involved in, IEA
- Interleukin-26 receptor-ligand complex: involved in, IEA
- Interleukin-35 receptor ligand type 1 complex: involved in, IEA
- Interleukin-35 receptor ligand type 2 complex: involved in, IEA
- Interleukin-35 receptor ligand type 3 complex: involved in, IEA
- Interleukin-35 receptor ligand type 4 complex: involved in, IEA
- Interleukin-36A receptor ligand complex: involved in, IEA
- Interleukin-36B receptor ligand complex: involved in, IEA
- Interleukin-36G receptor ligand complex: involved in, IEA
- Obesity factor-receptor complex: involved in, IEA
- TMEM219-Interleukin-13 decoy-receptor-ligand alpha 2 complex: involved in, IEA

Further genes annotated to more specific terms (261):
NFKB1, CSF2, CARD14, CCR10, OAS2, EPOR, RIPK1, CXCL13, LILRB1, IL1R1, IL34, CXCR1, SH2B3, ST18, CCL5, GPR25, RPS6KA5, SRC, MST1R, CCR6, ADIPOR1, TNF, LEP, IFNG, USP25,
MRGPRX2, RAF1, SYK, GPR75, CNTF, IL17REL, CCL15, IL23A, IFNA5, PLCB1, NR2C2, CCL25, CXCR5, EGR1, IL17RC, TTC1, MIR34A, IFNA16, TRAF2, CCL19, OAS3, CCL14, TIFA, TFF2, CD300LF,
IL18RAP, CCL24, RHEX, TXNDC17, ENTREP1, NSMAF, CCL26, CTF1, CSNK2B, LILRA1, CXCR6, STAT2, EBI3, HCLS1, CCL4, IL33, NOTCH1, LIMS1, CXCL9, IL17RD, IL27, CEACAM1, BBS4, IL15RA, THPO,
TRIM65, CXCL8, IL17A, OAS1, IL33R, FOXC1, MKKS, BBS2, EPO, BIRC3, IKBKE, IFITM3, NFKBIA, IFNW1, CCR7, SP100, MAPK3, TNFRSF14, CCL21, IL4, CCL18, RBM15, XCL1, ADIPOR2, TREM2,
STK39, IFNE, TOLLIP, CCR9, LILRA3, CXCR4, XCL2, CXCL6, TMSB4X, LILRB2, TRADD, CMKLR1, CCR4, AIM2, TRAF1, PTK2B, HDAC4, P4HB, MRGPRX1, DAB2IP, CXCL17, FAS, PYCARD, IL18R1, CHUK,
IL2, GPR17, IFNA1, CCL8, IFNL2, IL17RB, CCL22, CCL4L1, AZI2, CCL1, ACKR2, GPR35, IL15, IL11, MX1, XCR1, TNFRSF18, CXCL10, IL17RA, IL3, MAPK1, IRAK2, CD74, IFNA6, IL17F,
IFNA10, IFITM1, LYN, CCL16, IFITM2, CSF1, IFNA8, JAGN1, IL12A, CXCL11, FOXO3, SIN3A, CXCR2, CCL11, UGCG, OXSR1, IL13, IRF3, WBP1L, TP53, IRF1, STAT1, SIRT1, IL17RE, IL25,
IFNA14, EIF5A, CD4, TNFRSF17, CXCR3, IFNL4, IL9, COMMD7, APPL2, TRAF6, TRAF3, IL12B, IKBKB, CCR3, TNFSF18, ACTN4, PRKAA2, PIK3CA, TANK, MPL, SMAD4, IL2RA, MAP3K7, CCL3, CCL3L1,
C9JQL5, ACKR1, IFNL1, IL17B, MIR146A, BIRC2, RPS6KA4, RRAGA, TNFRSF1B, CCR8, CCR5, ACKR4, SPI1, IRF7, MAVS, CCRL2, IFNL3, TNIP2, PLVAP, ACKR3, CCL7, IL27RA, TNFRSF13C, TBKBP1, TNFRSF11A,
LILRA2, CCL23, IFI27, IL19, IFNAR2, OASL, OSM, CR2, PRL, ILK, CIITA, GNAI1, TNFRSF25, MAS1, TBK1, CTR9, IFNA4, PDGFB, WNK1, SRSF1, IFNA2, FCER1G, TNFSF13B, IFNA17, APPL1,
YAP1, CD70, HAX1, CCL13, ARRB2, CXCL12, IFNA21, ADIPOQ, IFNA7, CIB1, TNFRSF4

Identifier: GO:0019221
Synonyms: cytokine and chemokine mediated signaling pathway; cytokine mediated signalling pathway
Parent terms: is a cell surface receptor signaling pathway; part of cellular response to cytokine stimulus
Child terms with annotated genes: tumor necrosis factor-mediated signaling pathway (55); leptin-mediated signaling pathway (9); adiponectin-activated signaling pathway (7); interleukin-18-mediated signaling pathway (6); macrophage migration inhibitory factor signaling pathway (1); interleukin-12-mediated signaling pathway (9); interleukin-15-mediated signaling pathway (10); interleukin-4-mediated signaling pathway (8); interleukin-13-mediated signaling pathway (7); interleukin-5-mediated signaling pathway (8); Kit signaling pathway (2); interleukin-2-mediated signaling pathway (8); interleukin-7-mediated signaling pathway (8); interleukin-8-mediated signaling pathway (6); interleukin-9-mediated signaling pathway (8); interleukin-21-mediated signaling pathway (1); macrophage colony-stimulating factor signaling pathway (4); interleukin-11-mediated signaling pathway (7); interleukin-23-mediated signaling pathway (8); interleukin-3-mediated signaling pathway (7); granulocyte-macrophage colony-stimulating factor signaling pathway (4); granulocyte colony-stimulating factor signaling pathway (5); prolactin signaling pathway (4); erythropoietin-mediated signaling pathway (6); oncostatin-M-mediated signaling pathway (8); interleukin-33-mediated signaling pathway (8); interleukin-17A-mediated signaling pathway (6); interleukin-34-mediated signaling pathway (3); chemokine-mediated signaling pathway (84); interleukin-6-mediated signaling pathway (15); interleukin-27-mediated signaling pathway (10); ciliary neurotrophic factor-mediated signaling pathway (8); interleukin-1-mediated signaling pathway (24); interleukin-35-mediated signaling pathway (3); interleukin-17-mediated signaling pathway (18); interleukin-10-mediated signaling pathway (12); interleukin-19-mediated signaling pathway (5); interleukin-22-mediated signaling pathway (2); interferon-mediated signaling pathway (62)
